Organism: Gallus gallus
Source: Gene Ontology annotations
Aspect: cellular component
Evidence codes: IBA biological aspect of ancestor; IEA electronic annotation

Genes annotated directly (1):
- AP5M1 (adaptor related protein complex 5 mu 1 subunit): part of, IBA; IEA

Further genes annotated to more specific terms (35):
- A0A8V0YL44
- AP3S2 (adaptor related protein complex 3 sigma 2 subunit)
- VPS33A (VPS33A core subunit of CORVET and HOPS)
- AP2M1 (adaptor related protein complex 2 mu 1 subunit)
- AP4B1 (adaptor related protein complex 4 beta 1 subunit)
- CLBA1 (clathrin binding box of aftiphilin containing 1)
- TBC1D5 (TBC1 domain family member 5)
- AP1M1 (adaptor related protein complex 1 mu 1 subunit)
- AFTPH (aftiphilin)
- LOC107050649 (AP-1 complex subunit sigma-1A-like)
- AP3B1 (adaptor related protein complex 3 beta 1 subunit)
- AP2B1 (adaptor related protein complex 2 beta 1 subunit)
- AP1S3 (adaptor related protein complex 1 sigma 3 subunit)
- AP3B2 (adaptor related protein complex 3 beta 2 subunit)
- AP2S1 (adaptor related protein complex 2 sigma 1 subunit)
- EPS15 (epidermal growth factor receptor pathway substrate 15)
- VPS41 (VPS41 subunit of HOPS complex)
- STON2 (stonin 2)
- AP1G1 (adaptor related protein complex 1 gamma 1 subunit)
- AP3M2 (adaptor related protein complex 3 mu 2 subunit)
- AP4M1 (adaptor-related protein complex 4, mu 1 subunit)
- SGIP1 (SH3 domain GRB2 like endophilin interacting protein 1)
- AP5Z1 (adaptor related protein complex 5 zeta 1 subunit)
- AP1B1 (adaptor related protein complex 1 beta 1 subunit)
- AP4S1 (adaptor related protein complex 4 sigma 1 subunit)
- STON1 (stonin 1)
- LOC101748987 (FCH domain only protein 1-like)
- VPS18 (VPS18 core subunit of CORVET and HOPS complexes)
- AP3S1 (adaptor related protein complex 3 sigma 1 subunit)
- AP3M1 (adaptor related protein complex 3 mu 1 subunit)
- AP4E1 (adaptor related protein complex 4 epsilon 1 subunit)
- AP2A2 (adaptor related protein complex 2 alpha 2 subunit)
- AP1S2 (adaptor related protein complex 1 sigma 2 subunit)
- SLC18A3 (solute carrier family 18 member A3)
- AP3D1 (adaptor related protein complex 3 delta 1 subunit)

GO term: AP-type membrane coat adaptor complex
Any of several heterotetrameric complexes that link clathrin (or another coat-forming molecule, as hypothesized for AP-3 and AP-4) to a membrane surface; they are found on coated pits and coated vesicles, and mediate sorting of cargo proteins into vesicles. Each AP complex contains two large (a beta and one of either an alpha, gamma, delta, or epsilon) subunits (110-130 kDa), a medium (mu) subunit (approximately 50 kDa), and a small (sigma) subunit (15-20 kDa).
Identifier: GO:0030119
Parent terms: is a membrane protein complex; part of membrane coat
Child terms with annotated genes: AP-3 adaptor complex (10); AP-4 adaptor complex (4); clathrin adaptor complex (26); AP-5 adaptor complex (1)
